# photosystem II

Organism: Arabidopsis thaliana
Source: Gene Ontology annotations
Aspect: cellular component
Evidence codes: IBA biological aspect of ancestor; IDA direct assay; IEA electronic annotation; IMP mutant phenotype; ISS sequence or structural similarity

A photosystem that contains a pheophytin-quinone reaction center with associated accessory pigments and electron carriers. In cyanobacteria and chloroplasts, in the presence of light, PSII functions as a water-plastoquinone oxidoreductase, transferring electrons from water to plastoquinone, whereas other photosynthetic bacteria carry out anoxygenic photosynthesis and oxidize other compounds to re-reduce the photoreaction center.

Genes annotated directly (6):
- LHCB2.1 (photosystem II light harvesting complex protein 2.1): part of, IDA PMID:23888908
- LHCB2.2 (photosystem II light harvesting complex protein 2.2): part of, IDA PMID:23888908
- LHCB2.3 (photosystem II light harvesting complex protein 2.3): part of, IDA PMID:23888908
- OHP (one helix protein): part of, IMP PMID:29438089
- psbA (photosystem II protein D1): part of, IBA
- PSBY (photosystem II BY): part of, IEA; ISS PMID:9512354

Genes annotated directly: part of, IEA (32):
AT1G76450, AT1G77090, AT2G28605, AT3G05410, AT3G63540, AT5G27390, LPA19, PnsL1, PnsL2, PnsL3, PPD1, PPD5, PPD6, PPL1, PQL3, PSB27, PSB28, psbE, psbF, psbH, psbI, psbL, psbM, PSBP-1, PSBP-2,
PSBQ-2, PSBQA, PSBR, psbT, PSBW, PSBX, psbZ

Genes annotated directly: part of, IEA; IBA (5):
- psbB (photosystem II 47 kDa protein)
- psbC (photosystem II 44 kDa protein)
- psbD (photosystem II protein D2)
- psbJ (photosystem II protein J)
- psbK (photosystem II protein K)

Further genes annotated to more specific terms (6):
- AT4G37230 (Photosystem II manganese-stabilising protein (PsbO) family)
- LHCB5 (light harvesting complex of photosystem II 5)
- LHCB6 (light harvesting complex photosystem II subunit 6)
- NPQ1 (non-photochemical quenching 1)
- PSBO1 (PS II oxygen-evolving complex 1)
- PSBO2 (photosystem II subunit O-2)

Identifier: GO:0009523
Parent terms: is a photosystem
Child terms with annotated genes: photosystem II reaction center (9); photosystem II oxygen evolving complex (24); photosystem II antenna complex (2); chloroplast photosystem II (1)
